microRNA set: BTF3L4
Species: Homo sapiens
Database: miEAA, miRTarBase mature

microRNAs (132):
hsa-miR-105-5p, hsa-miR-106a-5p, hsa-miR-106b-5p, hsa-miR-1249-5p, hsa-miR-125a-3p, hsa-miR-1273h-5p, hsa-miR-1277-5p, hsa-miR-130a-3p, hsa-miR-130b-3p, hsa-miR-1343-3p, hsa-miR-136-5p, hsa-miR-143-3p, hsa-miR-1468-3p, hsa-miR-149-3p, hsa-miR-17-5p, hsa-miR-186-5p, hsa-miR-192-5p, hsa-miR-194-5p, hsa-miR-197-5p, hsa-miR-19a-3p, hsa-miR-19b-3p, hsa-miR-20a-5p, hsa-miR-20b-5p, hsa-miR-2113, hsa-miR-2117,
hsa-miR-218-5p, hsa-miR-29c-5p, hsa-miR-301a-3p, hsa-miR-301b-3p, hsa-miR-30b-3p, hsa-miR-30c-1-3p, hsa-miR-30c-2-3p, hsa-miR-3125, hsa-miR-3130-3p, hsa-miR-3132, hsa-miR-3145-3p, hsa-miR-3163, hsa-miR-3192-5p, hsa-miR-323b-3p, hsa-miR-34a-5p, hsa-miR-3609, hsa-miR-3613-3p, hsa-miR-365a-3p, hsa-miR-365b-3p, hsa-miR-3666, hsa-miR-3686, hsa-miR-3688-5p, hsa-miR-3689a-3p, hsa-miR-3689b-3p, hsa-miR-3689c,
hsa-miR-376a-3p, hsa-miR-376b-3p, hsa-miR-3916, hsa-miR-3923, hsa-miR-4273, hsa-miR-4295, hsa-miR-4451, hsa-miR-4470, hsa-miR-4477a, hsa-miR-454-3p, hsa-miR-4641, hsa-miR-4698, hsa-miR-4706, hsa-miR-4716-5p, hsa-miR-4728-3p, hsa-miR-4728-5p, hsa-miR-4731-5p, hsa-miR-4770, hsa-miR-4777-3p, hsa-miR-4778-5p, hsa-miR-4796-3p, hsa-miR-486-5p, hsa-miR-495-3p, hsa-miR-515-5p, hsa-miR-519a-3p,
hsa-miR-519b-3p, hsa-miR-519c-3p, hsa-miR-519d-3p, hsa-miR-519e-5p, hsa-miR-520a-5p, hsa-miR-525-5p, hsa-miR-526b-3p, hsa-miR-548ah-5p, hsa-miR-548aj-5p, hsa-miR-548aw, hsa-miR-548f-5p, hsa-miR-548g-5p, hsa-miR-548x-5p, hsa-miR-551b-5p, hsa-miR-552-3p, hsa-miR-5589-5p, hsa-miR-5688, hsa-miR-5692b, hsa-miR-5692c, hsa-miR-5693, hsa-miR-605-5p, hsa-miR-6088, hsa-miR-627-5p, hsa-miR-628-3p, hsa-miR-651-3p,
hsa-miR-6515-5p, hsa-miR-654-3p, hsa-miR-6731-5p, hsa-miR-6742-3p, hsa-miR-6755-5p, hsa-miR-6779-5p, hsa-miR-6780a-5p, hsa-miR-6783-3p, hsa-miR-6785-5p, hsa-miR-6788-5p, hsa-miR-6797-5p, hsa-miR-6799-5p, hsa-miR-6852-5p, hsa-miR-6859-5p, hsa-miR-6878-5p, hsa-miR-6880-5p, hsa-miR-6883-5p, hsa-miR-7106-5p, hsa-miR-7151-3p, hsa-miR-7156-5p, hsa-miR-766-5p, hsa-miR-767-5p, hsa-miR-7847-3p, hsa-miR-7853-5p, hsa-miR-802,
hsa-miR-8063, hsa-miR-8085, hsa-miR-875-5p, hsa-miR-877-5p, hsa-miR-924, hsa-miR-93-5p, hsa-miR-939-3p
